PCDH8 (Homo sapiens): relations recorded in MSigDB transcription factor motif sets

PCDH8 has its expression controlled by AR; CDC5L; CEBPA; CEBPB; DBP; FOXO4; GATA1; GFI1; HNF1A; LEF1; NR3C1; PGR; POU2F1; POU3F1; POU3F2; STAT5A; STAT6; TCF4.